Relations of Homo sapiens MRPS5 in curated interaction databases, through Pathway Commons

MRPS5 interacts with AARS2 (BioGRID) [PMID 34079125]; AATK (IntAct/BioGRID) [PMID 35384245]; ABT1 (BioGRID) [PMID 33961781]; ACAD9 (BioGRID) [PMID 32877691]; ACTA1 (BioGRID) [PMID 33961781]; ACTA2 (BioGRID) [PMID 33961781]; ADARB1 (BioGRID) [PMID 33961781]; AGO1 (IntAct) [PMID 17932509]; ALYREF (IntAct/BioGRID) [PMID 30833792]; APOBEC3D (BioGRID) [PMID 33961781]; ATAD3A (IntAct) [PMID 22453275]; ATAD3B (IntAct) [PMID 22453275]; AUH (BioGRID) [PMID 32877691]; AURKAIP1 (IntAct/BioGRID) [PMID 28514442, 29568061, 32737313, 33961781]; AURKB (IntAct/BioGRID) [PMID 32707033]; AXL (IntAct/BioGRID) [PMID 35384245]; BAP1 (BioGRID) [PMID 35446349]; BRD4 (BioGRID) [PMID 31239290]; C1QBP (BioGRID) [PMID 22904065, 32877691]; C8orf82 (BioGRID) [PMID 32877691]; CAND1 (IntAct/BioGRID) [PMID 21145461]; CBX6 (BioGRID) [PMID 33961781]; CCDC59 (IntAct/BioGRID) [PMID 28514442, 33961781]; CCDC90B (BioGRID) [PMID 32877691]; CDC42 (BioGRID) [PMID 31871319].
MRPS5 interacts with CELF1 (BioGRID) [PMID 29395067]; CFTR (IntAct) [PMID 36012204]; CGAS (BioGRID) [PMID 30471916]; CHCHD1 (IntAct/BioGRID) [PMID 32737313, 32877691]; CLPB (BioGRID) [PMID 32877691]; CLPP (BioGRID) [PMID 32628020]; CORO1C (BioGRID) [PMID 22939629]; COX15 (BioGRID) [PMID 32877691]; COX8A (BioGRID) [PMID 34079125]; CRYZ (BioGRID) [PMID 32877691]; CS (BioGRID) [PMID 32877691, 34079125]; CTCF (IntAct/BioGRID) [PMID 34591612]; CUL3 (IntAct/BioGRID) [PMID 21145461, 35563538]; DAP3 (IntAct/BioGRID) [PMID 26186194, 26344197, 28514442, 32737313]; DDRGK1 (BioGRID) [PMID 32807901]; DDX28 (BioGRID) [PMID 32877691]; DDX56 (IntAct/BioGRID) [PMID 17353931]; DES (BioGRID) [PMID 33961781]; DHX30 (BioGRID) [PMID 32877691]; DNAJA3 (BioGRID) [PMID 33957083]; DNAJC15 (BioGRID) [PMID 33957083]; DNAJC19 (BioGRID) [PMID 33957083]; DNAJC4 (BioGRID) [PMID 33957083]; DOT1L (BioGRID) [PMID 35850772]; DYRK2 (IntAct/BioGRID) [PMID 32707033].
MRPS5 interacts with E4F1 (IntAct/BioGRID) [PMID 28514442, 33961781]; EEF2 (BioGRID) [PMID 22939629]; EFTUD2 (BioGRID) [PMID 28515276]; ELAVL1 (BioGRID) [PMID 29395067]; ERAL1 (BioGRID) [PMID 33961781]; ESR1 (IntAct/BioGRID) [PMID 31527615]; ESR2 (IntAct) [PMID 21182203]; EXD2 (BioGRID) [PMID 32877691]; FAHD1 (BioGRID) [PMID 33961781]; FASTKD2 (BioGRID) [PMID 32877691]; FASTKD3 (BioGRID) [PMID 32877691]; FASTKD5 (BioGRID) [PMID 32877691]; FBL (IntAct/BioGRID) [PMID 29568061]; FBXO32 (BioGRID) [PMID 33462405]; FBXW7 (BioGRID) [PMID 33658012]; FGFR3 (IntAct/BioGRID) [PMID 35384245]; FLOT1 (BioGRID) [PMID 22939629]; FLT3 (IntAct/BioGRID) [PMID 35384245]; FLT4 (IntAct/BioGRID) [PMID 35384245]; FZR1 (BioGRID) [PMID 33306668]; GADD45GIP1 (IntAct) [PMID 32737313]; GALNT2 (BioGRID) [PMID 22939629]; GATA3 (IntAct/BioGRID) [PMID 34591612]; GATD3 (BioGRID) [PMID 32877691]; GFM1 (IntAct/BioGRID) [PMID 32737313, 32877691].
MRPS5 interacts with GFM2 (BioGRID) [PMID 32877691]; GLI4 (BioGRID) [PMID 33961781]; GNL2 (BioGRID) [PMID 33961781]; GRB7 (IntAct/BioGRID) [PMID 31980649]; GRSF1 (BioGRID) [PMID 29395067, 32877691]; H1-7 (BioGRID) [PMID 33961781]; H2AC11 (BioGRID) [PMID 33961781]; H2AC13 (BioGRID) [PMID 33961781]; H2AC15 (BioGRID) [PMID 33961781]; H2AC16 (BioGRID) [PMID 33961781]; H2AC17 (BioGRID) [PMID 33961781]; H3C1 (IntAct/BioGRID) [PMID 29568061]; H3C10 (IntAct/BioGRID) [PMID 29568061]; H3C11 (IntAct/BioGRID) [PMID 29568061]; H3C12 (IntAct/BioGRID) [PMID 29568061]; H3C2 (IntAct/BioGRID) [PMID 29568061]; H3C3 (IntAct/BioGRID) [PMID 29568061]; H3C4 (IntAct/BioGRID) [PMID 29568061]; H3C6 (IntAct/BioGRID) [PMID 29568061]; H3C7 (IntAct/BioGRID) [PMID 29568061]; H3C8 (IntAct/BioGRID) [PMID 29568061]; HEXIM1 (BioGRID) [PMID 29845934]; HINT2 (BioGRID) [PMID 32877691]; HNRNPA1 (BioGRID) [PMID 25324306, 26186194]; HNRNPR (IntAct/BioGRID) [PMID 28514442, 33961781].
MRPS5 interacts with HNRNPU (BioGRID) [PMID 33961781]; HSCB (BioGRID) [PMID 33957083]; HSPD1 (IntAct/BioGRID) [PMID 29568061]; IGF2BP2 (BioGRID) [PMID 29395067]; IGF2BP3 (BioGRID) [PMID 33961781]; ILF3 (BioGRID) [PMID 22939629]; IMMP2L (IntAct/BioGRID) [PMID 31617661]; JUN (IntAct) [PMID 25609649]; KDR (IntAct/BioGRID) [PMID 35384245]; KLF12 (IntAct/BioGRID) [PMID 35140242]; KLF15 (IntAct/BioGRID) [PMID 35140242]; KLF16 (IntAct/BioGRID) [PMID 35140242]; KLF4 (IntAct/BioGRID) [PMID 35140242]; KLF8 (IntAct/BioGRID) [PMID 35140242]; LARP7 (BioGRID) [PMID 29845934]; LCN1 (BioGRID) [PMID 33961781]; LHX2 (IntAct/BioGRID) [PMID 35140242]; LONP1 (BioGRID) [PMID 32877691]; LRPPRC (BioGRID) [PMID 32877691]; LRRK2 (IntAct) [PMID 31046837]; LTK (IntAct/BioGRID) [PMID 35384245]; LUC7L (BioGRID) [PMID 26186194]; MAFB (BioGRID) [PMID 31822558]; MAP4K3 (BioGRID) [PMID 32640226]; MAST1 (IntAct/BioGRID) [PMID 32707033].
MRPS5 interacts with MCAT (BioGRID) [PMID 33961781]; MCU (BioGRID) [PMID 32877691]; MCUB (BioGRID) [PMID 32877691]; MCUR1 (BioGRID) [PMID 32877691]; MDH2 (BioGRID) [PMID 32877691]; MEPCE (BioGRID) [PMID 29845934]; METTL15 (BioGRID) [PMID 32877691]; METTL17 (BioGRID) [PMID 32877691]; MGST3 (IntAct) [PMID 29568061]; MOV10 (BioGRID) [PMID 22658674]; MRM1 (BioGRID) [PMID 29568061]; MRPL10 (IntAct) [PMID 32737313]; MRPL11 (IntAct/BioGRID) [PMID 32737313, 32877691]; MRPL12 (IntAct) [PMID 32737313]; MRPL13 (IntAct) [PMID 32737313]; MRPL14 (IntAct) [PMID 32737313]; MRPL15 (IntAct) [PMID 32737313]; MRPL16 (IntAct) [PMID 32737313]; MRPL17 (IntAct) [PMID 32737313]; MRPL18 (BioGRID) [PMID 33961781]; MRPL19 (IntAct) [PMID 32737313]; MRPL2 (IntAct/BioGRID) [PMID 32737313, 33961781]; MRPL20 (IntAct) [PMID 32737313]; MRPL21 (IntAct) [PMID 32737313]; MRPL23 (IntAct) [PMID 32737313].
MRPS5 interacts with MRPL24 (IntAct/BioGRID) [PMID 22939629, 32737313]; MRPL27 (IntAct) [PMID 32737313]; MRPL28 (IntAct) [PMID 32737313]; MRPL3 (IntAct) [PMID 32737313]; MRPL30 (IntAct) [PMID 32737313]; MRPL32 (IntAct) [PMID 32737313]; MRPL33 (IntAct) [PMID 32737313]; MRPL34 (IntAct) [PMID 32737313]; MRPL35 (IntAct) [PMID 32737313]; MRPL36 (IntAct) [PMID 32737313]; MRPL37 (IntAct) [PMID 32737313]; MRPL38 (IntAct) [PMID 32737313]; MRPL39 (IntAct) [PMID 32737313]; MRPL4 (IntAct) [PMID 32737313]; MRPL40 (IntAct) [PMID 32737313]; MRPL41 (IntAct) [PMID 32737313]; MRPL42 (IntAct) [PMID 32737313]; MRPL43 (IntAct) [PMID 32737313]; MRPL44 (IntAct) [PMID 32737313]; MRPL45 (IntAct) [PMID 32737313]; MRPL46 (IntAct) [PMID 32737313]; MRPL47 (IntAct) [PMID 32737313]; MRPL48 (IntAct) [PMID 32737313]; MRPL49 (IntAct) [PMID 32737313]; MRPL50 (IntAct) [PMID 32737313].
MRPS5 interacts with MRPL51 (IntAct) [PMID 32737313]; MRPL53 (IntAct) [PMID 32737313]; MRPL54 (IntAct) [PMID 32737313]; MRPL55 (IntAct) [PMID 32737313]; MRPL57 (IntAct) [PMID 32737313]; MRPL58 (IntAct/BioGRID) [PMID 20186120, 32737313, 32877691]; MRPL9 (IntAct) [PMID 32737313]; MRPS10 (IntAct/BioGRID) [PMID 22939629, 32737313]; MRPS11 (IntAct/BioGRID) [PMID 26186194, 28514442, 32737313, 33961781]; MRPS12 (IntAct/BioGRID) [PMID 32737313, 32877691]; MRPS14 (IntAct) [PMID 32737313]; MRPS15 (IntAct/BioGRID) [PMID 26186194, 28514442, 32737313, 33961781]; MRPS16 (IntAct) [PMID 32737313]; MRPS17 (IntAct/BioGRID) [PMID 32737313, 33961781]; MRPS18A (IntAct) [PMID 32737313]; MRPS18B (IntAct/BioGRID) [PMID 32737313, 33961781]; MRPS18C (IntAct/BioGRID) [PMID 26186194, 28514442, 32737313, 33961781]; MRPS2 (IntAct/BioGRID) [PMID 26186194, 28514442, 32737313, 33961781]; MRPS21 (IntAct) [PMID 32737313]; MRPS22 (IntAct/BioGRID) [PMID 26186194, 32737313]; MRPS23 (IntAct/BioGRID) [PMID 26186194, 28514442, 32737313, 33961781]; MRPS24 (IntAct/BioGRID) [PMID 26186194, 32737313, 33961781]; MRPS25 (IntAct/BioGRID) [PMID 26186194, 32737313, 33961781]; MRPS26 (IntAct/BioGRID) [PMID 26186194, 28514442, 32737313, 32877691, 33961781]; MRPS27 (IntAct/BioGRID) [PMID 26186194, 28514442, 32737313, 33961781].
MRPS5 interacts with MRPS28 (IntAct) [PMID 32737313]; MRPS30 (IntAct) [PMID 32737313]; MRPS31 (IntAct/BioGRID) [PMID 26186194, 28514442, 32737313, 33961781]; MRPS33 (IntAct/BioGRID) [PMID 26186194, 28514442, 32737313, 33961781]; MRPS34 (IntAct/BioGRID) [PMID 28514442, 32737313, 33961781]; MRPS35 (IntAct/BioGRID) [PMID 22939629, 26344197, 32737313]; MRPS6 (IntAct/BioGRID) [PMID 32737313, 33961781]; MRPS7 (IntAct/BioGRID) [PMID 26186194, 32737313, 33961781]; MRPS9 (IntAct/BioGRID) [PMID 26186194, 28514442, 32737313, 33961781]; MRRF (BioGRID) [PMID 32877691]; MTERF3 (BioGRID) [PMID 32877691]; MTFMT (BioGRID) [PMID 32877691]; MTG1 (BioGRID) [PMID 32877691]; MTG2 (BioGRID) [PMID 32877691]; MTIF2 (BioGRID) [PMID 32877691]; MTIF3 (BioGRID) [PMID 32877691]; MTNAP1 (BioGRID) [PMID 32877691]; MTRES1 (BioGRID) [PMID 32877691]; MTRF1 (BioGRID) [PMID 32877691]; MTRF1L (BioGRID) [PMID 32877691]; MTRFR (BioGRID) [PMID 32877691]; MYC (BioGRID) [PMID 35013218, 36424410]; MYCN (BioGRID) [PMID 35013218]; MZT1 (IntAct/BioGRID) [PMID 26496610]; NEIL1 (BioGRID) [PMID 33961781].
MRPS5 interacts with NGRN (BioGRID) [PMID 32877691]; NOL12 (BioGRID) [PMID 26186194]; NOP53 (BioGRID) [PMID 33961781]; NR2C2 (BioGRID) [PMID 30463901]; NTRK1 (BioGRID) [PMID 25921289]; NUP42 (BioGRID) [PMID 33961781]; NXF1 (BioGRID) [PMID 22658674]; OTC (BioGRID) [PMID 32877691]; PDGFB (IntAct/BioGRID) [PMID 28514442, 33961781]; PDHA1 (BioGRID) [PMID 34079125]; PDK1 (IntAct/BioGRID) [PMID 29568061]; PLEKHA4 (BioGRID) [PMID 31091453]; PMPCA (BioGRID) [PMID 32877691]; PMPCB (BioGRID) [PMID 32877691]; PRKCB (IntAct/BioGRID) [PMID 31980649]; PRKN (BioGRID) [PMID 35256949, 35509820]; PRR3 (BioGRID) [PMID 33961781]; PRR4 (BioGRID) [PMID 33961781]; PSKH1 (IntAct/BioGRID) [PMID 32707033]; PTCD3 (IntAct/BioGRID) [PMID 26186194, 28514442, 32737313]; PTPN11 (IntAct) [PMID 35384245]; PTPRR (IntAct/BioGRID) [PMID 31980649]; RAC2 (BioGRID) [PMID 31871319]; RAC3 (BioGRID) [PMID 31871319]; RBM42 (IntAct/BioGRID) [PMID 28514442].
MRPS5 interacts with RBM47 (BioGRID) [PMID 33961781]; RBMS2 (BioGRID) [PMID 33961781]; RBMS3 (BioGRID) [PMID 33961781]; RC3H1 (BioGRID) [PMID 30209976]; RECQL4 (BioGRID) [PMID 29229926]; RHOA (BioGRID) [PMID 31871319]; RHOB (BioGRID) [PMID 31871319]; RHOG (BioGRID) [PMID 31871319]; RHOJ (BioGRID) [PMID 31871319]; RIOK1 (BioGRID) [PMID 21081503]; RMND1 (BioGRID) [PMID 32877691]; RPF1 (IntAct/BioGRID) [PMID 28514442]; RPL10 (BioGRID) [PMID 33961781]; RPL13 (BioGRID) [PMID 26186194, 33961781]; RPL13A (BioGRID) [PMID 33961781]; RPL17 (BioGRID) [PMID 26344197, 33961781]; RPL18 (IntAct/BioGRID) [PMID 28514442]; RPL19 (BioGRID) [PMID 33961781]; RPL23 (BioGRID) [PMID 26344197]; RPL26 (BioGRID) [PMID 33961781]; RPL35 (BioGRID) [PMID 33961781]; RPL36AL (BioGRID) [PMID 33961781]; RPL4 (BioGRID) [PMID 33961781]; RPL6 (IntAct/BioGRID) [PMID 26186194, 28514442, 33961781]; RPS6 (IntAct/BioGRID) [PMID 29568061, 33961781].
MRPS5 interacts with RPS8 (IntAct/BioGRID) [PMID 26186194, 28514442, 33961781]; RPS9 (BioGRID) [PMID 33961781]; RPUSD3 (BioGRID) [PMID 32877691]; RPUSD4 (BioGRID) [PMID 32877691]; SDHB (BioGRID) [PMID 22939629]; SLC25A51 (BioGRID) [PMID 32877691]; SLIRP (BioGRID) [PMID 32877691]; SMURF1 (BioGRID) [PMID 34662580]; SNRNP70 (BioGRID) [PMID 29802200]; SNX3 (IntAct/BioGRID) [PMID 26496610]; SOX15 (IntAct/BioGRID) [PMID 35140242]; SOX2 (IntAct/BioGRID) [PMID 35140242]; SRP14 (BioGRID) [PMID 33961781]; SRSF1 (BioGRID) [PMID 33961781]; SRSF3 (BioGRID) [PMID 33961781]; SRSF4 (BioGRID) [PMID 33961781]; SRSF6 (BioGRID) [PMID 33961781]; SRSF7 (BioGRID) [PMID 33961781]; SSBP1 (IntAct/BioGRID) [PMID 22453275, 32877691]; SULF2 (BioGRID) [PMID 33961781]; SURF1 (BioGRID) [PMID 32877691]; SYK (IntAct/BioGRID) [PMID 32707033]; TACO1 (BioGRID) [PMID 32877691]; TBRG4 (BioGRID) [PMID 32877691]; TCF7L2 (IntAct/BioGRID) [PMID 30833792].
MRPS5 interacts with TEFM (BioGRID) [PMID 32877691]; TFAM (IntAct/BioGRID) [PMID 22453275, 32877691]; TIMM29 (BioGRID) [PMID 32877691]; TLX2 (IntAct/BioGRID) [PMID 35140242]; TLX3 (IntAct/BioGRID) [PMID 35140242]; TMEM43 (BioGRID) [PMID 22939629]; TMEM70 (BioGRID) [PMID 32877691]; TMOD1 (BioGRID) [PMID 33961781]; TP53 (BioGRID) [PMID 23443559]; TRA2A (IntAct/BioGRID) [PMID 26186194, 28514442, 33961781]; TRIM67 (BioGRID) [PMID 36215168]; TRMT10B (IntAct/BioGRID) [PMID 26186194, 28514442, 33961781]; TRMT61B (IntAct/BioGRID) [PMID 29568061]; TRUB2 (BioGRID) [PMID 32877691]; TSFM (BioGRID) [PMID 32877691]; TUFM (BioGRID) [PMID 22939629, 32877691]; TULP3 (BioGRID) [PMID 33187986]; UFL1 (BioGRID) [PMID 32807901]; UQCRFS1P1 (BioGRID) [PMID 22939629]; VWA8 (BioGRID) [PMID 32877691]; YBX1 (IntAct/BioGRID) [PMID 22118625, 33961781]; ZBTB2 (BioGRID) [PMID 33301849]; ZBTB38 (BioGRID) [PMID 26186194]; ZBTB47 (BioGRID) [PMID 33961781]; ZBTB48 (IntAct/BioGRID) [PMID 28514442, 33961781].
MRPS5 interacts with ZC3H18 (BioGRID) [PMID 29298432]; ZC3H3 (IntAct/BioGRID) [PMID 26186194, 28514442, 33961781]; ZC3HAV1 (BioGRID) [PMID 29395067, 33961781]; ZFC3H1 (IntAct/BioGRID) [PMID 28514442, 33961781]; ZKSCAN8 (BioGRID) [PMID 33961781]; ZMPSTE24 (BioGRID) [PMID 22939629]; ZNF263 (IntAct/BioGRID) [PMID 28514442]; ZNF324B (BioGRID) [PMID 33961781]; ZNF331 (IntAct/BioGRID) [PMID 28514442]; ZNF460 (BioGRID) [PMID 33961781]; ZNF467 (BioGRID) [PMID 33961781]; ZNF485 (BioGRID) [PMID 33961781]; ZNF556 (BioGRID) [PMID 33961781]; ZNF574 (BioGRID) [PMID 33961781]; ZNF689 (BioGRID) [PMID 33961781]; ZNF707 (BioGRID) [PMID 26186194]; ZNF764 (BioGRID) [PMID 33961781]; ZRANB1 (BioGRID) [PMID 35944360].
MRPS5 is in a complex with AURKAIP1 (IntAct) [PMID 14681455, 25838379, 26789594, 27023846]; CHCHD1 (IntAct) [PMID 14681455, 25838379, 26789594, 27023846]; DAP3 (IntAct/CORUM) [PMID 14681386, 14681455, 25838379, 26789594, 27023846]; KGD4 (CORUM) [PMID 14681386]; LACTB (CORUM) [PMID 14681386]; MRPL1 (CORUM) [PMID 14681386]; MRPL10 (CORUM) [PMID 14681386]; MRPL11 (CORUM) [PMID 14681386]; MRPL12 (CORUM) [PMID 14681386]; MRPL13 (CORUM) [PMID 14681386]; MRPL14 (CORUM) [PMID 14681386]; MRPL15 (CORUM) [PMID 14681386]; MRPL16 (CORUM) [PMID 14681386]; MRPL17 (CORUM) [PMID 14681386]; MRPL18 (CORUM) [PMID 14681386]; MRPL19 (CORUM) [PMID 14681386]; MRPL2 (CORUM) [PMID 14681386]; MRPL20 (CORUM) [PMID 14681386]; MRPL21 (CORUM) [PMID 14681386]; MRPL22 (CORUM) [PMID 14681386]; MRPL23 (CORUM) [PMID 14681386]; MRPL24 (CORUM) [PMID 14681386]; MRPL27 (CORUM) [PMID 14681386]; MRPL28 (CORUM) [PMID 14681386]; MRPL3 (CORUM) [PMID 14681386].
MRPS5 is in a complex with MRPL30 (CORUM) [PMID 14681386]; MRPL32 (CORUM) [PMID 14681386]; MRPL33 (CORUM) [PMID 14681386]; MRPL34 (CORUM) [PMID 14681386]; MRPL35 (CORUM) [PMID 14681386]; MRPL36 (CORUM) [PMID 14681386]; MRPL37 (CORUM) [PMID 14681386]; MRPL38 (CORUM) [PMID 14681386]; MRPL39 (CORUM) [PMID 14681386]; MRPL4 (CORUM) [PMID 14681386]; MRPL40 (CORUM) [PMID 14681386]; MRPL41 (CORUM) [PMID 14681386]; MRPL42 (CORUM) [PMID 14681386]; MRPL43 (CORUM) [PMID 14681386]; MRPL44 (CORUM) [PMID 14681386]; MRPL45 (CORUM) [PMID 14681386]; MRPL46 (CORUM) [PMID 14681386]; MRPL47 (CORUM) [PMID 14681386]; MRPL48 (CORUM) [PMID 14681386]; MRPL49 (CORUM) [PMID 14681386]; MRPL50 (CORUM) [PMID 14681386]; MRPL51 (CORUM) [PMID 14681386]; MRPL52 (CORUM) [PMID 14681386]; MRPL53 (CORUM) [PMID 14681386]; MRPL54 (CORUM) [PMID 14681386].
MRPS5 is in a complex with MRPL55 (CORUM) [PMID 14681386]; MRPL9 (CORUM) [PMID 14681386]; MRPS10 (IntAct/CORUM) [PMID 14681386, 14681455, 25838379, 26789594, 27023846]; MRPS11 (IntAct/CORUM) [PMID 14681386, 14681455, 25838379, 26789594, 27023846]; MRPS12 (IntAct/CORUM) [PMID 14681386, 14681455, 25838379, 26789594, 27023846]; MRPS14 (IntAct/CORUM) [PMID 14681386, 14681455, 25838379, 26789594, 27023846]; MRPS15 (IntAct/CORUM) [PMID 14681386, 14681455, 25838379, 26789594, 27023846]; MRPS16 (IntAct/CORUM) [PMID 14681386, 14681455, 25838379, 26789594, 27023846]; MRPS17 (IntAct/CORUM) [PMID 14681386, 14681455, 25838379, 26789594, 27023846]; MRPS18A (CORUM) [PMID 14681386]; MRPS18B (IntAct/CORUM) [PMID 14681386, 14681455, 25838379, 26789594, 27023846]; MRPS18C (IntAct/CORUM) [PMID 14681386, 14681455, 25838379, 26789594, 27023846]; MRPS2 (IntAct/CORUM) [PMID 14681386, 14681455, 25838379, 26789594, 27023846]; MRPS21 (IntAct/CORUM) [PMID 14681386, 14681455, 25838379, 26789594, 27023846]; MRPS22 (IntAct/CORUM) [PMID 14681386, 14681455, 25838379, 26789594, 27023846]; MRPS23 (IntAct/CORUM) [PMID 14681386, 14681455, 25838379, 26789594, 27023846]; MRPS24 (IntAct/CORUM) [PMID 14681386, 14681455, 25838379, 26789594, 27023846]; MRPS25 (IntAct/CORUM) [PMID 14681386, 14681455, 25838379, 26789594, 27023846]; MRPS26 (IntAct/CORUM) [PMID 14681386, 14681455, 25838379, 26789594, 27023846]; MRPS27 (IntAct/CORUM) [PMID 14681386, 14681455, 25838379, 26789594, 27023846]; MRPS28 (IntAct/CORUM) [PMID 14681386, 14681455, 25838379, 26789594, 27023846]; MRPS30 (CORUM) [PMID 14681386]; MRPS31 (IntAct/CORUM) [PMID 14681386, 14681455, 25838379, 26789594, 27023846]; MRPS33 (IntAct/CORUM) [PMID 14681386, 14681455, 25838379, 26789594, 27023846]; MRPS34 (IntAct/CORUM) [PMID 14681386, 14681455, 25838379, 26789594, 27023846].
MRPS5 is in a complex with MRPS35 (IntAct/CORUM) [PMID 14681386, 14681455, 25838379, 26789594, 27023846]; MRPS6 (IntAct/CORUM) [PMID 14681386, 14681455, 25838379, 26789594, 27023846]; MRPS7 (IntAct/CORUM) [PMID 14681386, 14681455, 25838379, 26789594, 27023846]; MRPS9 (IntAct/CORUM) [PMID 14681386, 14681455, 25838379, 26789594, 27023846]; PTCD3 (IntAct) [PMID 14681455, 25838379, 26789594, 27023846].